Colorectal cancer childhood
Homo sapiens, Enrichr library Rare Diseases AutoRIF ARCHS4 Predictions

Set type: genes associated with a disease
Resource: https://amp.pharm.mssm.edu/geneshot/

Genes (200):
ABCC1 ABCD1 ACIN1 ACTR2 ACTR3 ADAR AKT1 ANAPC2 ANKRD52 ANXA11 AP5B1 APH1A ARAP1 ARFGEF2 ARHGEF11 ARHGEF18 ARHGEF2 ATP11B ATP13A3 ATXN2L B4GALT5 BAZ2A BCL3 BLTP2 CANT1
CAPN15 CCAR2 CCDC71 CD2AP CHPF2 CMTR1 CNOT1 CNOT3 CPSF7 DCAF15 DHX37 DHX38 DIAPH1 DIDO1 DNM2 DOCK2 DOT1L EHBP1L1 EHD1 EIF3B EIF4G1 ELF4 ELL EML3 ERF
ETF1 FAM120A FBRS FLII FOSL2 FURIN GAK GANAB GATAD2A GCN1 GRK2 GUCD1 HCFC1 HDLBP HELZ2 HIRA HNRNPL HNRNPU HNRNPUL1 HTT HUWE1 IGF2R IL13RA1 INCENP INPPL1
INTS1 IQGAP1 ISY1-RAB43 KDM2A KDM3B KDM5C KHNYN KLF13 LAMP1 LASP1 LMNB1 LRP10 LRRC59 MAN2B1 MAPKAPK2 MARK2 MBOAT1 MCL1 MCM3AP MGAT1 MGAT4B MLEC MOGS MOV10 MSN
MYH9 MYO1E MYO9B N4BP1 NADK NBEAL2 NDOR1 NFKB1 NFKB2 NOP9 NOTCH2 NPLOC4 NSD1 NUP153 NUP205 NUP210 NUP98 OGFR PACSIN2 PARP4 PBX2 PCNX3 PHRF1 PI4K2B PICALM
PIEZO1 PIM3 PIP5K1A PLCB3 POLR2A PPP6R1 PRKCD PRKDC PRPF8 PRRC2A PTBP1 PTBP3 RAB35 RAPGEF1 RAVER1 RELB REXO1 RIPK1 RNF169 RNF19B RNF213 RP11-488L18.4 RPS6KA1 SBNO2 SDF4
SEC16A SEC61A1 SEPTIN9 SH3BP1 SLC38A10 SMARCD2 SMCR8 SMG5 SP1 SRCAP SRRM2 STAT6 SUPT6H SURF4 SZRD1 TAOK2 TAP1 TATDN2 TBC1D2B TCF20 TEP1 TGOLN2 TICAM1 TLN1 TM9SF3
TMEM127 TNIP1 TRAPPC10 TRIM25 TRIP12 TRRAP U2AF2 UBN1 UBP1 UBR4 UBTF UGGT1 UNC93B1 UPF1 USP12 USP19 VASP WDR1 WDR81 XAB2 ZC3H12A ZDHHC20 ZDHHC5 ZNF592 ZNRF2
